# H3K79me2 myocyte mm9

Organism: Mus musculus
Source: Enrichr library ENCODE Histone Modifications 2015
Set type: genes marked by a histone modification in a cell type, from ChIP-seq
Resource: http://genome.ucsc.edu/ENCODE/downloads.html

Genes (2000):
Tmco1, Zfp408, Mtrex, Tsc22d2, Tmem132a, Snrnp40, 1700120C14Rik, Pgam5, Cox10, Gm5801, Snora33, Usp8, Surf2, 4732416N19Rik, Lias, Pin4, Srl, Ddx19a, MIR3096B, Rpl32, Atg14, Snora69, Magoh, Rpl9, Snora17,
Kdm2a, Mgat2, Tubgcp5, Snora68, Kif20a, Timm50, Me2, Triap1, Malsu1, Ndor1, Nbas, Txndc12, Slc30a7, Cirbp, 6030458C11Rik, Csgalnact1, Qser1, Fastkd5, Thap3, Eri3, Mir92-1, Zfp943, Cox19, Aprt, Popdc3,
Malat1, Eif6, BC037032, Nup205, Snhg15, Agtpbp1, Smyd4, Atg9a, Copb1, Trrap, Snora34, Pigb, Capza1, Atic, Mrpl43, Mastl, Nup88, Rabl3, Prr14l, Bet1l, Cnot8, Oxld1, Ttpal, Col5a3, Rps15a-ps6,
Pofut1, Hnrnpul2, Rps10, Ubr7, Gfm1, Med21, Rsl1d1, Plagl2, Hsp90aa1, Rps19bp1, Fsaf1, Tfam, Bcas2, Zdhhc6, Gcc1, Uba52, Arln, Rps18, Cirsr, Itgb5, Mir17hg, Jun, H2ax, Acbd4, Clhc1,
Gm6634, Mettl3, Ddx49, Smug1, Crtc1, Kank2, Kif2c, Prelid1, Rexo1, Naa16, Atp5f1a, Pdcd11, Rhoc, AI450353, Mrpl9, Ube2s, Tpm4, Rac1, Rps26, Ints11, Pcbp4, Tspan4, Rpa3, Atp5mk, BC002163,
Rps7, Ifngr2, Slmap, Sec61a2, Mrpl32, A630072M18Rik, Cstf1, Gm12238, Rab26os, Jag1, Tmed10, Atg2b, Chmp7, Zfp958, Akap8, Tut1, Snord68, Spry2, Tfdp1, Orc1, Uqcr10, Serp1, Rsrc1, Pygo2, Pggt1b,
Ogfr, Tomm7, Fads3, Arpc3, Tanc1, Efcab14, Mettl25b, Dmwd, Cops8, Clcc1, Cdk9, Serpine1, Cep170, Snrpd2, Rps6, Psmg3, Sfr1, Srr, BC003965, Tiam2, Selenoh, Zdhhc21, Ndufs5, Ramacl, Tgs1,
Cops7b, Atp6v0a1, Nemf, Smu1, Cfap61, Lsm7, Isy1, Nek1, Polr2f, Atad2, Ap4s1, Trub2, Ndufb7, Dlg4, Bms1, Orc2, Stt3a, Hspbp1, Sbno2, Rpusd4, Slc35a5, Pet117, Nadsyn1, Xtbd1, Ppil1,
Gm5475, Ubiad1, Kctd20, Glb1l, Med22, A530013C23Rik, Mfn1, Aph1a, Pex13, Snora65, Lins1, Vamp2, Mir196a-2, Gtf2i, Gm15772, AV051173, Ccdc174, Got1, Dhdds, Cit, Cfap119, Ftl1, Slc35a4, Slc25a51, Zfp1006, Pdhb,
Rela, Adprs, Lamb2, Trim37, Kif20b, Zfp11, Terf2ip, Zfp260, Anxa3, Tulp3, Klhl28, Col5a2, Chid1, BC100451, Cpsf2, Egr1, Akr1a1, Sdhc, Yju2b, Noazfp, 1110065P20Rik, Mtdh, Wdr4, Prpf4, Poldip3,
Slc35b4, Alg8, 2300009A05Rik, Mast3, Pofut2, Supt6, A930015D03Rik, Taf3, Ppm1g, Anapc1, Nkiras1, Kif24, Rrm2, Snord61, Ilk, Mrpl30, Atp5po, Ankrd52, Xpo6, Cep55, Exoc6b, Nif3l1, Mylip, Ptar1, Psmc1,
Snord111, Srrt, Arl4c, Agpat3, Arpc1a, Rpl3, Creld2, Cd2bp2, Pced1a, Ino80e, Rpain, Sipa1l3, Iqcg, Zeb2, Smad7, Dpp3, Gtse1, Timm8b, Gpatch4, Idh3b, Nop2, Cenpk, Tgif1, Pin1, Zfp770,
Zfp422, Osbpl2, Endov, Phldb2, 1810009A15Rik, Ppan, Mir3058, Tbc1d8b, 5430402O13Rik, Med25, Slc39a1, Gpi1, Snhg5, Akap1, Tmem134, Scpep1, Mir677, Mir207, Nup35, Cbll1, Eif3g, Med10, Pld3, Pank2, Gskip,
Zfp703, D330023K18Rik, Eif1a, Stk16, Ndufaf4, Snapc1, Mir5121, Alas1, Irgm1, Igfbp5, Tcirg1, Ap1ar, Ntmt1, Vkorc1l1, Rtcb, Dhcr7, Slc38a10, Zfp236, Rrp1, Ccdc157, Snord32a, Cox5b, Acot8, Hnrnpa1, Adat2,
Vps37b, Tomm6, Atp5f1c, Cdk2, Zfp646, Mrpl50, Fancf, Lmnb1, Psmd6, Mbtd1, Thumpd1, Prorsd1, Ptgis, Ehbp1l1, BC004004, Snora28, Fam222b, Atp6v1c1, Pdcl3, Tor1aip2, Nelfcd, Brd8, Prpf31, Rab9, Ltv1,
Csrp1, Fancd2, Efnb2, Nup133, Ftsj1, Pik3c3, Med28, Zup1, Rplp0, Ezr, Snord49a, Gtf2f1, Vps50, Adcy6, Ebf1, Ythdf1, Zfp871, 4933405D12Rik, Ttll12, Tpcn1, Wdr11, Tcf3, Elp1, Ppp1r15a, Vps13b,
Lztr1, Tuba1a, Zswim3, Phf3, Helq, Tsn, Slc11a2, Sumo1, Dnajc18, Rpl15, Nnat, Slc35f6, Troap, Mtor, Abraxas2, Lifr, Tubb2b, Etv3, Slx4ip, Alg3, Mad2l1bp, Ddx47, Mrpl28, Hspa8, Zdhhc20,
Pfkm, Rad9a, Synj2bp, Snora3, Ssbp1, Miip, Taf9, Dido1, Fen1, Topors, Specc1, Sema4b, Vps72, Egr2, Zfp707, Nr3c1, Ubox5, Smc2os, Rpl34-ps1, Hsf1, Ptpn11, Snhg1, Mxra7, Ccdc186, Grwd1,
Snrnp27, Adar, Nhsl3, Gipc1, Actb, Med13, Tgfbrap1, Vti1a, Cuta, Scyl1, Vamp3, AK010878, Rnd3, Med8, Rpl28, Slc25a44, Zfas1, Fkbp15, Ttc9c, Adamts6, Mex3b, Des, Slc35a3, Atp8b2, Invs,
Fbxw4, Nup58, Dolk, Fastk, Champ1, BC048644, Rpl37, Tspan14, Nxt1, Rad17, Lyset, Rpap3, Sppl2b, Fkbp2, Ctsz, Ndufab1, Snord110, Vps52, Slc35e1, Trmt61a, Atp7a, Sf3a1, 1700088E04Rik, Mvp, Gm13483,
Ddx54, Tmem68, Golga3, Cdc26, Tgds, Snord100, Usp32, Fbxw5, Cast, Twnk, Polr1c, Vrk1, Ighmbp2, Atp5mc3, Trp53, Txndc9, Mir362, Zcchc4, Trak2, Tmem116, Gm16833, Rnf151, Uqcrh, Clptm1l, Sigmar1,
Wdr20, Gatad2b, Zcchc24, Ufm1, Snord55, Nr6a1, Wdr45, Nfkbiz, Rpl7a, Rpl18a, Dnajc9, Fbxl12, Rps9, Arhgap1, Zfp507, 4930507D05Rik, Srpra, Ccdc43, Ctnna1, Wdr74, D330050I16Rik, Exosc1, Mrpl18, Rpl23, Stx16,
Ankrd42, Plxnb2, Trim23, Rps27a, Sec24b, Ergic2, Cnpy4, Sf3b5, Fdps, Snord82, Sgo1, Zfp189, Nol11, Kiss1r, Agpat5, Cnot7, Rpp30, Terf1, Csrp2, Rsl24d1, Has2, Pip4p2, Msi2, Osbpl11, Zfp760,
Kif14, Ctc1, Klhl26, Mir16-2, Zfp62, Pign, Eaf2, Ash1l, Aco1, Psmd5, Wnk1, Pi4k2b, Aga, Has2os, Micall2, Gmcl1, Cep95, Nek9, Etfb, Mirlet7e, Lsm11, Cntrob, Wac, Cdca8, Xrn2,
Snrnp200, Higd2a, Lrrc14, Cpox, Btg2, Banf1, Ust, Ppil4, Vma12, Rps28, Ipo11, Ca13, Msn, Atp5pb, Nip7, Snord96a, Tspyl2, Mdm4, Naif1, Rpl7l1, Gm4532, Mrm3, H2-T24, Ndufv2, Actr2,
Mrpl47, Wdhd1, Gtf2ird2, Lmbrd2, Emc3, Plcd3, Arrdc3, Crlf3, Hotair, Med6, Rab24, Rps15, Farsa, Caap1, Mrps21, Dnajb11, Thap6, Gna12, Mir345, Dap3, Nol12, 1110038F14Rik, Nop53, Senp3, Gid8,
Kras, Trappc11, Lmnb2, Mir1192, Mettl28, Dhx37, Ndufb8, Polr2e, Ubl5, Adhfe1, Zfand2a, Utrn, H2-DMa, Tzmp1, Snord73b, Dhx16, Mrps33, Mrpl37, Thoc3, Pwp2, Kdm4d, Spc24, Ddi2, BC027231, Ccnb1,
Khdc4, Snord87, Pfdn5, Gnpat, Sirt7, Cpsf4, Map4, Cacfd1, Cep83os, Nupr1, Pex3, Phf23, Bccip, Impdh2, Gm16796, Ubxn1, Dusp11, Nisch, Kcnn4, Wbp2, Cep63, Lmf2, Sir2l1, Gtf2ird1, Rfx7,
Copg1, Snord38a, Rab11b, Fam149b, Rchy1, Ppia, Snora21, LTO1, Atp5me, Timm13, Mrpl16, Zfp41, Rps13, Sdha, Rfc3, Ambra1, Traf7, Aaas, St3gal4, Tmed5, Tmem161a, Ppp1r16a, Daam1, Rfx1, Sdc2,
Nhlrc3, Snip1, Ppp2cb, Psma2, Mief1, Mecr, Lrriq3, Abcd4, Ndufs4, Snhg8, Hes1, Calu, Rpl10, Klf4, Zcrb1, Lgmn, Secisbp2, Naa15, Vezt, Entr1, Gpr107, Ptcd2, Coa8, Med7, Cd80,
Mphosph6, Mir19a, Itpa, Psen1, Slc1a5, Dck, Med24, Mfap3, Pithd1, Ccdc51, Orc6, Skp2, Yipf4, Fosl2, Sdf2, 2810408M09RIK, Esd, Iqck, Szrd1, Mir467f, Mir5114, Trp53bp1, Cops6, Mrpl20, Gpatch1,
Plcb3, Med9, St6galnac4, Alg11, Srfbp1, Phtf2, Spata33, Lrrc40, Ndufb3, Ccn1, Ptpn14, Snord52, Trp53rkb, Nol8, Pmpca, Acad12, Mcts2, Gfus, Pphln1, Rcor2, Riok3, A830052D11Rik, Psmd9, Rnf25, Dad1,
Tob2, Cope, Snx19, Pfdn2, B930059L03Rik, Rfc4, Specc1l, Maip1, Znrd2, Jagn1, Ganc, Tmem38b, Kin, Ftsj3, E030018B13Rik, Spaca6, Mrps7, Zmynd8, Gtf2e1, Znfx1, Mars1, Tanc2, Chkb, Tefm, 8430429K09Rik,
1810034E14Rik, Sart1, Snord95, Col18a1, Bet1, Rtca, Timm22, Sox9, Txndc17, Pcolce, Ssna1, Mrps27, Rnf185, Dbr1, Edc3, Oaz1-ps, Togaram1, Snord34, Pigl, Dhx8, Prpsap1, Bmpr1a, Mir686, Poglut2, Med1,
Snora7a, Skic8, Polr2g, Klf10, Ergic1, Tspo, Clpp, Cisd2, Mrps5, Golga1, Szt2, Urb2, Alg12, Plpbp, Map2k5, Mir5129, Kat7, Snord99, Snora78, Tpm2, Atg3, Myl6, Dync1li1, Kdm6a, Ttc1,
Rbm10, Ddx23, Zfp668, Nfrkb, Med17, Kdm6b, Erg28, Actr6, Uqcrb, Lonp1, Pyroxd1, Gm20604, Zik1, Snord42b, Snora61, Snora64, Snora52, Mrpl14, Rpl35a, Dnttip1, Rarg, Rpl18, Tmem223, Ndst1, Fam220a,
Hyou1, Clasrp, Cherp, Fntb, Mapk1ip1, Supt7l, Smc2, Morc3, Rps25, Sdhd, Thop1, Srsf11, Ubr3, Btg1, Cep295, Plekhm1, Map2k3, Bsdc1, Gps1, Hoxc10, Lmbrd1, Elob, Vps26a, Kif3b, Stbd1,
Rexo4, Actg1, Ankrd28, Slx4, Stub1, Zfp799, Mtx2, Rrn3, Dnaja1, Zfp647, Zfyve19, Eef1g, Tomm6os, Zfp101, Xrcc5, Vps35, Trio, Vcan, Apip, Atp1b3, Junb, Top3a, Taf2, Usp24, Pycr2,
Slc4a2, Zc3h4, Psmc4, Nprl3, Irf2bp2, Ovca2, Rps8, Fbxo45, Tmem186, Atp6v1b2, Coa7, Mus81, Plxna2, Ola1, Tbp, Rnf214, Elk3, Aip, Bag5, Lrrc59, Hnrnpc, Ebna1bp2, Edf1, Ing4, 2310022A10Rik,
Zfand6, Mrpl17, Snord93, Tcp1, Lockd, Trap1, Cox6a1, Surf1, Ncaph2, Me1, Ppp1r37, Ryk, Dennd2b, Drg2, Bub1b, Gnl2, Mfap1b, Mir5136, Snx4, Mrpl24, Yae1d1, Ogt, Mcph1, Ddr2, Mbip,
Nup43, AI837181, Wdr53, Tmx3, Chac2, Alg10, Dok1, Dcaf1, Cnot12, Sugt1, Prkcsh, Ddx5, Afap1, Tmem208, Mlx, Slc44a2, Dpy19l4, Gadd45g, Trappc3, Gnb2, Mark4, Serac1, Lsm10, Gm9958, Chka,
Nr2c1, Elp5, Mrpl21, Nacc1, Dimt1, Ndufa2, Pde6d, AY074887, Rprd2, Abcf3, Dpp9, Tmem203, Adck1, Exosc8, A730017L22Rik, Cog8, Slc31a1, Snora26, Hyls1, Kif5b, Cpsf3, Ruvbl1, Nr1d1, Xbp1, Zfyve21,
Bcl2l2, Gins3, Srm, Otud6b, Dapk3, Dram2, Nsl1, Inppl1, Sarnp, Rab5if, Eif2a, Rps11, Cdc16, Chrnd, Hspa13, Brms1, Drc10, Ier3, Abhd17c, Stmn1-rs1, Brd10, Stxbp5, Tubb4b, Rbsn, Ppp1r11,
Rnf7, Rps4x, Mrpl51, Sh3bgrl, Tmem87a, Cc2d1a, Dhx29, Krtcap2, Stk24, Pcmtd1, Zkscan8, Rpl34, Nit1, Arel1, Cd63, Rnasek, Cenpa, Tomt, Mitd1, Klc1, Rbm45, Rps12, Wdr70, Rsu1, Tmx2,
6230400D17Rik, Bag4, Zcchc17, LOC100504703, Trim11, Atp5mc1, Pnkd, Cog2, Cplane1, Ndufc2, Chm, Psmb6, D17H6S53E, Pdia6, Lsm6, Metap1, Eif4a3, Nabp1, Trappc12, Timm44, 1810055G02Rik, Cox20, Nup155, Mir15b, Col3a1,
Ctnnbl1, Snf8, Mrps11, Bhlhe40, Exoc5, Fkbp8, 1700125G22Rik, Drosha, Lrp12, Ube2g2, Slc35a2, Taf11, Rbbp6, Atg4d, Zfp68, Wars1, Hmg20a, Mllt1, Rnf121, Slc12a6, Dld, Pum2, Tsr1, Kifc5b, Lrp10,
Rps27l, Acvr1, A430005L14Rik, Tnfrsf1a, Rwdd4a, Wbp1l, Dlx3, Nedd4, Aamp, Mir20a, Arl5b, Plekhh2, Snx2, Mcm10, Herpud1, Ecd, Pdhx, Rab2a, Tma7, Clic1, 1110059G10Rik, Copb2, Rpl35, Mrpl10, Mrps26,
Klhdc4, Apbb3, Exosc3, Mir1894, Utp18, Orc5, Polr2j, Prdm4, Thada, Arf2, Tmsb10, Arl16, Prdx3, Snora24, Wdr59, Sil1, Spink10, Chmp2b, Tmem258, Coa5, D8Ertd738e, Llph, Eif3k, Fam114a2, Coro1b,
Ctdnep1, Ik, Cox14, Ajuba, Slc30a9, Dock5, Pgf, Atp6v1h, Slc35b2, Snord4a, Mad2l1, Gatad2a, Chmp6, Utp11, Eif2ak1, Prpsap2, Fam204a, Naa38, Cox6b1, Tusc3, Rpl21, Dctn2, Tubgcp4, Vps16, Mapk8ip3,
Zfp933, Srp72, Tnrc18, Gm16596, Zfp292, Ttll4, 9330151L19Rik, Cdipt, Spdyaos, Get1, Mrps16, Ndufa11, Snrpf, Ift43, Selenoo, Mir125b-1, Hcfc1, Pdrg1, Rpa1, Fbxl9, Snord45b, Kat14, Mir532, Rhoa, E2f4,
Ska3, Mir3089, Marf1, 2700069I18Rik, Ndufa12, Sh3glb1, Itgb1bp1, Polr1b, Ociad1, Ptpn4, Morrbid, Cyb5b, Tvp23b, Mir698, Ercc3, U2af1l4, Ascc1, Pitpna, Rpl27a, Smim12, Ptk2, Oxa1l, Rpl36al, Hgh1, 6330549D23Rik,
Uqcrq, Slx9, Gsto1, Haus2, Calr, Rad1, Ube2c, Ckap5, Snord12, Pik3r2, Trmt6, Cisd1, Gm5105, Basp1, Tob1, Rpl22l1, Ccdc34, Zranb1, Dhx30, Snord2, Ptgr2, Hars2, Cdkn2c, Snord37, Hypk,
Pdlim7, Cinp, G2e3, Smarcd1, Fis1, Snora16a, Mrpl3, Syde1, Clk2, Sra1, Ccdc18, Phf20, Mphosph10, Pimreg, Rpl17, Pigbos1, Smg8, Ccdc137, Phlda1, Marcks, Memo1, Mir1967, Lsm3, Rps3, Rtf2,
Polr3k, Lig4, 2810001G20Rik, Tomm40, Lrrc51, Ipo8, Rpl6, Map1lc3b, Cad, Dennd10, Glod4, Phaf1, Il4ra, Itga7, Pmpcb, Supv3l1, Tubb2a, Snord17, St7l, Nop16, Kif23, Trim32, Knop1, Mir188, St3gal3,
A330041J22Rik, Ppard, Tada2a, Cops7a, Etfa, Zc3h13, Tex261, Pcsk7, Mfsd11, Anapc13, Nol10, Cpeb4, Mrto4, Isg20l2, Nle1, Elp3, Tbrg1, BC026590, Eno1b, Cbl, Spire1, Gosr1, Dsn1, Ptdss1, Acp1,
Brd2, Rbm4, Krr1, Ankrd50, Stk36, Ostc, Hgs, Gm10052, Tcta, Pnpt1, Ift74, Mir99b, Snord1b, Rftn2, Snord15a, Tubb5, Ost4, Ptcd1, Med19, Dus1l, Yrdc, Lamtor2, Ndufv1, Mfn2, Cbfa2t2,
Cfdp1, Dhx38, AF357399, Snord1c, Pelp1, Crip1, Sun1, Mir3082, Fam32a, Arhgef18, Cd81, Il4i1b, Cdc25b, Smarcal1, Casp8, Psmg4, Cacng1, Zmat2, Nsa2, Snord35b, Cnn2, Rad54l2, Aifm1, Efemp2, Pdcd6,
Ttyh2, Pex19, Miga2, Smim18, Gm10584, AI597479, 6820431F20Rik, Ptger4, Rps16, Hax1, Rnf6, Uros, Psenen, Aagab, Polr2l, Fam107b, Umad1, BC031181, Zmat5, Rhbdd2, Gga2, Xpo1, Apex2, Hbegf, Zdhhc16,
Psma1, Acyp1, Snord42a, Timm10b, Recql4, Tspan31, Riox2, Toe1, Gm10638, Tmed4, Tmem69, Mrps2, Prkrip1, Ddost, Spag5, Brix1, Trim39, Psmb3, Snord35a, Scarna13, Ndufa7, Kif13b, Pdp2, Ect2, Gabpb1,
Gata4, Gm773, Arhgap5, Ctsl, Sphk2, Traf5, R3hdm4, Sys1, Med4, Ppwd1, Ltbr, Zc3hav1, Nat8f1, Nt5dc3, Slc7a5, Kars1, BC030336, Sprtn, Ngrn, Smg6, Ttc27, Cep83, Dcaf15, Sae1, Alg5,
Pigq, E230016M11Rik, Mrpl12, Tprkb, Ccz1, Dusp16, Dnajc21, Vegfa, Gnasas1, Ptpn1, AI467606, Lamtor3, Med30, Ccdc127, Rrp8, Snord16a, Rpl29, Ldah, Cep104, Commd2, Rab3gap1, Dcun1d5, Rfc2, Plekho2, Golga2,
Spdl1, Mrpl49, Arhgap12, Gm5643, Mtnap1, Zfp513, 4833439L19Rik, Srp14, Traip, Galnt10, Cul2, Snrpb2, Trappc4, Gtf2h5, Zfp35, Sgcb, Tbl2, Cnep1r1, Rpl12, Kntc1, Rbm34, Rbck1, Eef1a1, Mff, Cers2,
Psmd2, Fh1, Stk4, Fundc2, BC003331, Adgrl3, Dnaaf2, Zc3h3, Iffo1, Fibp, Dancr, Sdhb, Mir5123, Ndufa6, Mbd5, Snora70, Erp29, Psmb5, Taf6, Mthfr, Ssr2, Sparc, Polr1h, Ccnt1, Gm11517,
Slc72a1, Dctn5, 2510039O18Rik, Mtif2, AA465934, Gm16062, Klhdc8b, Als2, Zc3h10, Pcdhgc5, Sltm, Usp25, Krcc1, Prmt5, Dazap1, Dnajc5, Spty2d1, Usp33, 2610020C07Rik, Arid5b, Elp2, Atf2, Parpbp, Ankrd13c, Mrps17,
Zw10, Dars1, Snord70, Snora81, Psmb7, Ddx1, 1810024B03Rik, Snhg7, Rps23, Ganab, Hif1an, Mir1931, Extl2, Ndufs2, Ift46, Stat3, Tssc4, Znhit3, Gnai2, Gpalpp1, Klf7, Rpl23a, Clk1, Mir22, Abcf1,
Dnal4, Pea15a, Fstl1, Socs4, Polr1has, 2810013P06Rik, Snrpc, Uqcrc1, Fbxo38, Unc50, 4930581F22Rik, Mllt11, Idi1, Rplp1, Tfpt, Hspa4, Pepd, Fpgt, Zfp317, Ddx56, Slc4a1ap, Chmp1a, Atrn, E130304I02Rik, Pttg1ip,
Arih2, Gadd45b, Pmvk, Get3, Foxs1, Vipas39, Rbis, Adh5, Rpp14, Lypla2, Rps6kb2, Tspan3, Nup214, Med23, Mex3a, Snhg9, Cdadc1, Atp5f1b, Pspc1, Mrpl57, Rpl26, 4933408J17Rik, Bop1, Tbc1d25, Nup85,
Rps24, Lrrc57, Klhl22, Psip1, Tuba1b, Polr1a, Emp1, Cdc25c, Fcf1, Vps11, Ncbp3, Snord43, 4930453N24Rik, Med9os, Thoc6, Lama5, Usp19, Snora2b, Mir301, 2610307P16Rik, Polr3c, Borcs8, Myl12b, Eif3h, Tarbp2,
Ldha, Rps21, Glis2, Utp20, Emc1, Taf7, Itpr3, Ssrp1, Snord72, Pigc, Nup62, Wdr25, Gmeb2, Swi5, C920021L13Rik, Snora44, Osgin2, Rcor1, Slc18a1, Dohh, Med18, Oaz1, Yipf3, Rbl1, Nanp,
Ercc4, Diaph3, Fbxw8, Hdac3, TAZ, Lsm5, Cabin1, Mir3091, Ap1s1, Afg1l, Poldip2, Zbtb9, Poln, Wipf1, Palb2, Nras, Vasp, Kctd17, Snord58b, Sh3yl1, Hars1, Gstp1, Id1, Clcn7, Mdn1,
Sh3bp5l, Ndufa3, Hspa5, Mtf2, Sh3bp2, Snord7, BC068281, Mir423, Mmp11, Zfp606, Tnks, Dstyk, Zscan29, Abhd16a, Commd6, Ankrd54, Hirip3, Atg101, Ndufb6, Ppp1r10, Rabif, Hspa4l, Mcrs1, 4833420G17Rik, Cnpy2,
Rnf40, 1700034J05Rik, Tecpr2, Heatr5a, Thumpd3, Map2k3os, 5530601H04Rik, Nufip2, Slc35b1, Tardbp, Adat1, Sec23b, Prpf38a, Mpz, Ift54, Myo1e, Utp23, Rlf, Aatf, Slc25a4, Rnf31, Snhg6, Pdlim4, Snrpe, Pmm2,
D130020L05Rik, Lsm14a, Lgals3, Gm19710, Rpsa, Zeb2os, Osgep, Gm15760, Lsm1, Mlec, Mindy3, Cwc15, C8g, Crnkl1, Smyd2, Actr10, Cdkal1, Trip6, Agfg2, Smpd4, Ubb, Tmem201, Egln3, Dpm2, Snora43,
Cptp, Tnnc1, Apba3, Dusp1, Bzw1, Rit1, Tmed9, Rpf2, Faf2, Erp44, Man2a1, Trim16, Ttc4, Zcchc10, Fam98a, Usf1, Sumf2, Ifitm3, Rps3a1, Polb, Ppp2r1b, Eif2s2, Flcn, Tmem147, Mrpl46,
Nfu1, Tbc1d22a, Lin37, Polk, Dync1i2, Mir18, Lgals1, Noa1, Tatdn3, Arfip2, Por, Brme1, Dgkz, Zfp553, Uhmk1, Kif15, Ess2, Pop4, Zscan26, Lypla1, Clcn6, Rpl7, Dnajc17, Adam9, Mir19b-1, Thap1,
Hs1bp3, Hmga2, Pbxip1, Tnfaip2, 4930578M01Rik, Uqcc1, 9430015G10Rik, Ehd2, Nup37, Myof, Necap2, Psmd4, Mydgf, Glmp, Arl8a, Zfp942, BC090627, Gpx4, Mrpl52, Cycs, Rpl27, Hoxa9, Gpx8, Psmb4, Zfp106,
Rps20, Snord65, 0610040F04Rik, Fau, Rnf181, Zfp119a, Eif3f, Snord33, Ddx52, Erlec1, Gfm2, Rps2, Chchd4, Clp1, Ndufb2, Cdc42se1, Rpl11, Cmas, Rapsn, Nup188, Urm1, Mir17, Yod1, Nsd2, H3f3b,
Snora41, Pura, Smim15, Ankrd40, Sf3b4, Runx2, Pcyox1, Mrpl54, Mir3069, Airim, Hpf1, Nuf2, Epb41l4aos, Ppp4r2, Polr2k, Rpl41, Pfas, R74862, Smarcc1, Mir1942, Bud31, Rad21, Magohb, 4930473A02Rik, Haus3,
Cgrrf1, Stk38, Gmfb, Ciao2b, Lamtor5, Fv1, Rnf145, Nvl, Rbm8a, Stradb, Ehd1, Alkbh3, Mbnl2, Mrpl39, Cyb5d1, Klhdc2, Zfp873, Ppp2r2d, Rpl10a, Nsrp1, Usp39, Elovl5, Lzts2, Wipf2, Sfxn1,
Anxa6, Nufip1, Mrps30, Gtf3c1, Aptx, Mrps14, Plrg1, Micu2, Cept1, Mrps18c, Zfp7, Gnb1, Luc7l3, Tpr, Trappc1, Iqch, Apex1, 5730408K05Rik, Bcl2l13, Atg12, Qars1, Mir125a, Snora31
